ZBTB42 (zinc finger and BTB domain containing 42)
Homo sapiens, ChEA3 tissue library, breast

Content: genes co-expressed with the factor in samples of this tissue

Co-expressed genes (300):
AKT1, TM7SF2, GSE1, FOXA1, ERBB3, CORO1B, CDC50B, ADRA2C, KRT19, CHMP1A, RAB1B, ZNF687, KRT18, CYB561, IQANK1, SLC9A2, SMARCD2, KAZALD1, KRT8, CGN, FAM174B, IDH2, FBP1, GPR27, SPDEF,
FLYWCH2, ARF3, TKFC, ESRP2, C11orf52, STARD10, VPS37C, CLDN3, MCRS1, TMEM184A, MAZ, RAB15, ASCL2, ZNF768, SLC29A2, IQCE, PTPA, CACNG4, FRAT2, CLIC3, MACROD1, PPP4C, MOAP1, DNAJC14, SLC61A1,
MSX2, ACOT4, THEM6, CCDC85C, RAB3D, TMBIM6, APH1A, ENSA, SAPCD2, TJP3, EMP2, ANXA9, SPATA2L, CNNM4, ABCA3, CANT1, ZNF646, EPN3, GPR160, PPFIA3, CLDN4, FAM120AOS, CACFD1, BOLA1, CDH1,
ARFGAP2, CBFA2T3, GRHL2, DNPEP, ANGEL1, FRAT1, P2RX2, CENPB, TSPAN15, DYNLL2, RBM4, TFAP2C, ABHD11, ATXN7L3B, PRMT6, BRF1, DDX23, TARBP2, MKS1, ZNF48, AP1M2, DDR1, MYO5C, NCAM2, RXRA,
ZNF512B, DBNDD1, CERS2, TBC1D30, PPP1R13B, SULT2B1, ZNF467, NHERF1, WWC3, TMEM121, TMEM132A, PRRT3, CPT1A, CNNM3, NHLRC1, GNB2, XXBAC-BPG248L24.10, KRT19P1, PATZ1, ILDR1, SEZ6L2, TMEM141, PCDHA11, MBTPS1, PRPF6,
KREMEN2, LOC440461, ARRDC1, GATA3, ACVR1B, PDPK1, ABCA2, UPK3B, RMND5B, NELFCD, COG4, MAGEF1, PIEZO1, RCC1L, GPD1L, PACSIN1, PLEKHF2, RP5-1028K7.3, CREB3L4, PYGO2, QPRT, RNF40, PREX1, GET4, HSPB1,
KRT18P28, RNF208, PCNX3, P2RY6, DRC4, TMEM106C, UCK1, P2RY2, NIPSNAP1, TMEM205, GRIN1, CHLSN, BAHD1, JPT2, ALOX15, CXXC5, RUSC1, ST14, SDHAP3, BCAS3, DYNC2I2, ADCY6, LRRC73, ZNF629, TP53I11,
LRRC24, PPP1CA, YBX2, SLC25A1, HOXC11, GTF3C1, SPRYD3, RMI2, NHSL3, SYNGR2, REEP6, TRMT61A, LARGE1, EEF1A2, NCBP2, ZER1, TBX2, PLEKHA6, MYG1, KIF22, TSTD1, DPP3, PYM1, SSH3, NUDT16L1,
SRSF9, ITPK1, CCDC22, SYNE4, SLC37A1, DEGS2, INTS5, PACSIN3, PLA2G4F, SLC39A9, ELAPOR2, AIF1L, SURF1, NUMA1, LYSET, UBR7, AMZ1, STRA13, PWWP2B, CAMSAP3, DNAJC22, CH507-9B2.3, TDH, TEDC1, ISOC1,
NUP210, TRAPPC6A, TIMELESS, SPTBN2, INHBB, EFNA3, JUP, DHTKD1, UBN1, RTN4RL1, PI4KB, RTL8B, PPP1R37, GGT6, KBTBD4, SLC35A1, PSMD6, SOWAHA, BAMBI, SPINT1, CBX8, CDYL2, ZDHHC12, XBP1, UBFD1,
SPTLC2, SETD3, DOLPP1, HOXC10, OSTF1P1, HEATR6, EEIG1, RAB25, CACNA1H, RNF223, OS9, TRIM37, TUBA5P, NAGLU, EARS2, HILPDA, PDXDC1, RAB5B, AMIGO1, UBTF, SETDB1, SEC16A, MISP, CRIP2, DOP1B,
ZNHIT2, FTCDNL1, SEPHS2, ZNF217, ATP6AP1, MRPS34, ABAT, PRR13, ALDOA, ZMYND11, RAB17, REEP5, TMEM268, TSFM, TDRD5, TSPYL1, GGCT, CIPC, DCXR, KRT8P8, MPP7, LSM14B, LRRC37A16P, GID8, SLC66A3
